# positive regulation of iron ion import across plasma membrane

Organism: Homo sapiens
Source: Gene Ontology annotations
Aspect: biological process
Evidence codes: IDA direct assay; IEA electronic annotation; ISS sequence or structural similarity

Any process that activates or increases the frequency, rate or extent of iron ions import across plasma membrane.

Genes annotated directly (3):
- LCN2 (lipocalin 2): involved in, IEA
- IFNG (interferon gamma): involved in, ISS
- MIR210 (microRNA 210): involved in, IDA PMID:20436681

Identifier: GO:1904440
Parent terms: is a positive regulation of iron ion transmembrane transport; is a regulation of iron ion import across plasma membrane
Regulates: positively regulates iron ion import across plasma membrane
